# LINC02344

Organism: Homo sapiens
Source: Enrichr library lncHUB lncRNA Co-Expression
Set type: genes whose expression correlates most with the named gene across public RNA-seq samples
Resource: https://amp.pharm.mssm.edu/lnchub/

Genes (100):
ADAM20, ALMS1, ANKAR, ANKRD26, ANKRD30A, ANKRD36, ANKRD36B, ANKRD61, BDP1, BRWD1, C11orf65, C6orf163, CCDC7, CD160, CPLANE1, DGKH, DNAH14, DSPP, ELOA3P, FSIP2, GCNT7, GDAP2, GJA9, GLIPR1L1, GNRHR,
HAPSTR1, INO80D, INTS6, IQCJ, KCNRG, KIAA0825, KMT2C, LCOR, MAK, MAP3K2, MBD5, MON2, MUC19, MYSM1, N4BP2L2, NKTR, NOTCH2NLA, OCLM, OR13G1, OR14A2, OR14K1, OR1L6, OR6F1, PBOV1, PHC3,
POU5F2, PROX2, PRSS37, PUS7L, RC3H1, RNF113B, SHPRH, SLC9C1, SMG1, SPATA12, SPATA31G1, SPDYE1, SPDYE16, SPDYE5, SPDYE9, SPICE1, STH, TAS2R13, TAS2R19, TAS2R3, TAS2R30, TAS2R31, TAS2R4, TAS2R50, TRIM13,
TVP23C, TYW5, UBN2, ULK4, USP45, VPS13B, WDR74, ZBED6, ZBTB37, ZNF283, ZNF460, ZNF493, ZNF518A, ZNF586, ZNF587B, ZNF678, ZNF717, ZNF780B, ZNF782, ZNF81, ZNF814, ZNF852, ZNF891, ZNF91, ZNG1E
